Organism: Drosophila melanogaster
Source: Alliance of Genome Resources curated wild-type expression

Genes expressed here (3):
- Ten-a (Tenascin accessory): (adult stage, immunohistochemistry) PMID:22425994
- Or23a (Odorant receptor 23a): (adult stage, in situ reporter) PMID:16139208; (adult stage, in situ reporter) PMID:17220884; 4 more
- Ten-m (Tenascin major): (adult stage, in situ reporter) PMID:22425994

Structure: adult olfactory receptor neuron Or23a
Adult olfactory receptor neuron (ORN) that expresses Or23a (Benton et al., 2025). Its dendrite transduces signals from antennal intermediate sensillum ai2 (Benton et al., 2025). It innervates the antennal lobe glomerulus DA3 bilaterally, fasciculating with the antennal lobe commissure (Kaur et al., 2019). It develops from an Nba precursor (Benton et al., 2025). There are around 15 of these cells per side in females and 18 in males (Grabe et al., 2016).
Identifier: FBbt:00067033
Synonyms: adult ORN Or23a; odorant receptor neuron Or23a; ORN (Or23a); ORN ai2b; ORN_DA3
Parent terms: is a antennal olfactory receptor neuron of intermediate sensillum; is a bilateral antennal lobe receptor neuron
